Organism: Homo sapiens
Source: Harmonizome dataset DISEASES Text-mining Gene-Disease Association Evidence Scores 2025
Set type: disease
Association: gene-disease associations from automated text-mining of biomedical literature
Measurement: association by text-mining

Genes (646):
GDF5, IHH, GNAS, ADAMTS17, ADAMTS10, HOXD13, ADAMTSL2, PDE3A, BMPR1B, PTHLH, PTH, TRPS1, PDE4D, HDAC4, STX16, FBN1, B3GLCT, CHSY1, F8, GHRH, NOG, ANKRD11, PRKAR1A, BBS1, LTBP2,
ACAN, FGFR3, BBS10, PLPPR3, WDR35, COL2A1, ROR2, IFT43, OFD1, WDR19, PTH1R, SOX9, BBS7, BBS2, BBS12, RUNX2, WNT5A, SHH, BBS9, LTBP3, EXT1, BBS5, FBN2, IFT122, SLC26A2,
TTC8, IFT80, IFT140, ZP2, RAI1, BBS4, SHOX, TTC21B, GLI3, PRMT7, NPR2, IFT172, EVC2, BMP2, TRPV4, ACVR1, WDPCP, DYNC2H1, MKS1, FYRD1, BMP4, CWC27, HOXA13, EPHA4, BBIP1,
MSX2, PLPPR4, FGD1, LMBR1, ADAMTSL4, WNT6, CEP290, YY1AP1, PTCH1, CHST3, IFT52, RSPRY1, DNM3, NPPC, GDF6, COL9A2, PAPSS2, DVL1, TGFB1, IFT27, SCAPER, KMT2D, RORA, SDCCAG8, RAB23,
IGF1, COL9A1, SMAD9, BMPR1A, POFUT2, FGFR2, POC1A, FZD2, VWF, COMP, NPHP1, ALMS1, DVL3, KDM6A, FGF8, MATN3, TMEM67, FARP2, COG4, FGFR1, PRKG2, LTBP1, ALG6, MANSC4, EXTL3,
CEP120, WNT9A, PAX3, PITX1, NIPBL, ARID1B, GLI1, DYNC2LI1, INTU, EHMT1, SP7, DLX5, IFT54, VANGL2, KIAA0586, COL10A1, TRIM8, CHST11, SMAD4, COL9A3, LZTFL1, RAD21, ADAMTSL1, BMP7, ADAMTS20,
FUZ, PRKACG, GLI2, F9, PRKACA, NEK1, ZNF778, MSX1, COL1A1, PRKACB, ADAMTS2, PCNT, ADAMTS12, SLURP1, TMEM11, CNTLN, CTNNB1, ADAMTS7, TBX5, SRCAP, SMC1A, ARHGAP31, CREBBP, MAF, TMEM216,
CTCF, TBX6, TCTN3, SMO, ADAMTS4, CANT1, EXT2, IFT74, HOXD12, SOX5, NXN, PITX2, EVX2, HDAC8, IFT81, ARL13B, KIF1A, CERS3, FGF4, CDON, WNT3A, OTX2, COL1A2, SMC3, EOGT,
FURIN, LTBP4, SMARCA2, EVC, SOST, WNT1, DCAF5, DOCK6, ADAMTS19, KIAA0753, HDLBP, FOXC1, FGF3, LRP5, KIF7, PAX6, TSR1, ARSL, BGLAP, ADAMTS5, ALB, POMC, UQCC1, INVS, GPC1,
GAPDH, CHPF2, CRIPT, FGF9, DYM, FGF10, MMP13, KCNJ2, ALG8, REP15, RPGRIP1L, DHH, B3GAT3, CSGALNACT1, FBN3, GNRH1, WNT10B, CPLANE1, FLNA, CHRD, NSD1, PTDSS1, WNT7A, SAMD15, NBAS,
RMP64, CEP164, TWIST2, COL11A1, TWIST1, FOXE3, PRRX1, IFT20, JAG1, HOXD11, CC2D2A, FGF18, BMPR2, EP300, BANF1, IQCE, TSR3, CEP41, MAGEL2, SMAD6, FGF16, ALX4, C2CD3, IGFBP3, GREM1,
ADAMTS9, MCFD2, IFT88, SUFU, GREM2, SFRP4, ALG12, C1orf105, UBE3B, TFAP2A, SFRP2, SOX11, SNRPN, FGF17, ATXN2L, FGF20, RBPJ, SMARCA4, ADAMTS6, PRICKLE1, PAPLN, XYLT1, CHST14, FGF22, EPHA7,
ADAMTSL3, FGF5, SIM1, FGF6, LMAN1, CCDC28B, CHD7, MESP2, TBX1, STK25, TCTN2, IGF2, FGF7, NPHP3, HAND2, INS, SCLT1, H3-3B, MBD5, H3-4, H3C13, H3-5, NOXRED1, FMR1, H3C12,
MECP2, TMEM231, KIF3A, SRY, DNAH8, ALG11, KAT6B, PGM3, CCP110, HS2ST1, RYK, AHI1, ZFP57, TNXB, HDAC9, YIPF2, DPF2, SYNJ2BP-COX16, HSPG2, B4GALT7, SPATA1, SIX3, HHIP, DLX2, DSPP,
WNT4, NKX3-2, NPHP4, PAPSS1, TCF12, RTTN, FBXW4, PRICKLE4, CHPF, TMEM53, LMNA, OBSL1, GPC6, PHEX, PRICKLE3, IQCB1, SOX2, MATN1, PAPPA2, FAM20B, LRP6, TRIP11, DDX59, KREMEN2, LNPK,
COL11A2, DKK1, BMP3, LYSMD4, LHX4, VANGL1, WNT16, CALM3, SOX6, SMAD5, EFNB1, TGFBR1, DVL2, DPCD, ACTB, KMT2A, HOXA11, DONSON, CEP57, FRZB, DLX6, NDN, FGF13, ALG2, GHRHR,
SMARCE1, TGFB2, AXIN2, CEP19, TRIM32, FGF23, WDR20, SMARCC2, CUL7, CUL4B, PAEP, RABIF, HOXD10, MEST, CRTAP, NOTCH2, PTPN11, MEF2C, ADAMTS13, ELN, ALG14, MC4R, BMP1, BGN, MFAP2,
PLEKHD1, MEGF8, SF3B4, TNFSF11, EGF, WNT11, LEMD3, FAM111A, PRICKLE2, F3, DCN, PAX9, SMAD3, FGF2, ALPL, CCDC126, EXTL1, WNT3, PIGT, TBX4, SALL1, H2BC21, PIGW, SMAD2, CASR,
GDF2, DLX1, CDKN1C, TCTN1, BHLHA9, CTSK, F10, PGAP2, PIGV, FBLN1, TBL1X, CYP4F22, ACVR2A, TRAPPC2, HDAC1, WNT10A, BICRA, PGAP3, TBC1D24, CCDC8, RSPH3, CREB1, KANSL1, IFT57, REN,
AXIN1, GALNT16, SOS1, GATA4, CALML6, PIGL, TBX3, SLC34A3, TGDS, THSD4, PHF6, RAB8A, MUSK, FLNB, SRC, ALG3, HDAC6, PLEK2, TGFBR2, KLHL42, CSGALNACT2, CEP83, ANKS6, CALML4, CALML3,
PIGC, CALML5, RRS1, CENPL, PLEK, BMP5, BMP6, CEP152, LBX1, CACNA1E, IGFALS, MAGEB16, IGF1R, SLC10A7, WNK4, GALNS, MBOAT1, FN1, STPG2, ACVR2B, ZCCHC9, PPOX, IFT46, GALNT3, GAS1,
CDC42, TGFB3, RBM27, EEF1A1, TUBGCP5, CEP63, SCX, PLAGL1, CPA6, LFNG, GH1, DLK1, GCM2, MRTFA, FZD5, PHF21A, IFT22, SOX3, GRB10, ATRX, GLB1, CAPN10, LHX9, IBSP, KAT6A,
EFTUD2, RHOA, HOXD1, CFAP410, ALDH1A2, OSR2, GPR35, HDAC2, MYC, BMPER, HNRNPR, DEAF1, PIGK, HNF4A, PPP1R12C, IPO8, RPGRIP1, TGM1, ARL6, SATB2, KIF22, RAE1, NALCN, UBE3A, NRXN1,
PDE6B, KIF26B, NOTCH1, PKD1, RPGR, TMEM165, SMARCB1, HDAC5, NEK9, LGALS4, WNT8A, KIF24, PACSIN3, HDAC3, ZIC2, EN1, ADAMTS16, DPAGT1, TRAPPC2L, SNX13, LHX1, EXTL2, DLL4, CTCFL, MEF2A,
ALDH7A1, GJA1, MKRN3, TP53, NIPAL4, PKHD1, COL5A1, LMX1B, RHO, CYP1B1, MTOR, TMEM107, ZNF699, DMRTB1, POU5F1, ACTL6A, BDNF, KDM5C, KCNA3, JUN, PITX3, SGSH, LBR, EXOSC2, ZBED3,
PKD2, MIA3, D2HGDH, DYNC1I1, WNT5B, SMARCA1, DAAM1, AP2M1, ADAMTS3, HDAC11, PORCN, PIGO, JAG2, BPNT1, PRKAR2B, ZIC1, H2AC20, H2AC18, PRPF31, B3GALT6, COL3A1

Gene list: Brachydactyly
A bone development disease characterized by short fingers and toes. (Human Disease Ontology, DOID_0050581)
